microRNA set: AADN04014660.1
Species: Gallus gallus
Database: miEAA, miRBase Chromosomes precursor

microRNAs (1):
- gga-mir-6655
